BL6324 (ABL1)
Homo sapiens, Harmonizome dataset NURSA Protein Complexes

Set type: protein complex
Association: protein-protein complex associations by identification of protein in complex recovered using IP-MS
Measurement: protein complex by immuno-precipitation followed by mass spectrometry

Genes (260):
ABL1, ABL2, ACTB, ACTC1, ACTG2, AGGF1, AHNAK, ALYREF, ANLN, AP3B1, AP3D1, AP3M1, AP3S1, AP3S2, ATRIP, B3GLCT, BLM, BLTP3B, BRD2, C1orf122, C4A, C4B, CAVIN1, CBS, CCAR2,
CCT2, CDC5L, CDY1B, CHD8, CLNS1A, CLTC, COIL, COPZ1, CUX1, DCD, DDX17, DDX20, DDX21, DDX23, DDX39A, DDX3Y, DDX46, DDX5, DDX52, DHX15, DHX9, DIDO1, DSP, DYNC1H1, DYNC1I2,
DYNC1LI2, DYNLL2, DYNLRB2, DYNLT1, ECT2, EEF1A1, EEF1A2, EFTUD2, EIF4A3, ELOA, ELOC, ETV6, EWSR1, FANCD2, FBL, FLNA, FNBP1L, FNBP4, FUS, GEMIN4, GEMIN5, GEMIN6, GEMIN8, GMIP, GPATCH4,
GTF2I, GTF2IRD1, GTSE1, H4C16, HCFC1, HEATR1, HNRNPA0, HNRNPA1, HNRNPA2B1, HNRNPA3, HNRNPD, HNRNPK, HNRNPM, HNRNPR, HNRNPU, HSP90AA1, HSP90AB1, HSPA1A, HSPA1B, HSPA1L, HSPA2, HSPA5, HSPA6, HSPA8, HSPB1,
INPP5E, JAKMIP1, KHDRBS1, KIF23, KIF2C, KIFC1, LIG3, LMNA, MAD1L1, MATR3, MCM2, MDC1, MKI67, MT1G, MTHFS, MTREX, MZT2B, NAT10, NEDD1, NFIA, NHP2, NMNAT1, NOL11, NOLC1, NONO,
NOP10, NOP56, NPM1, NUMA1, OR6C65, PABPC1, PARP1, PAXIP1, PCBP1, PCBP2, PCMTD2, PCYT1A, PHF8, PKP3, POLDIP3, POLR1A, POLR1B, POLR1C, POLR1E, POLR1G, POLR2H, PRKDC, PRMT5, PRPF3, PRPF31,
PRPF40A, PRPF6, PRPF8, PSPC1, PTBP1, PUF60, RABL6, RACGAP1, RAD50, RAVER1, RBM15, RBM25, RBM39, RBMXL1, RFC1, RFC2, RFC3, RFC4, RFC5, RIF1, RPL10A, RPL11, RPL37A, RPL7, RPRD2,
RPS4X, RPS8, RRP12, RUVBL2, SART1, SART3, SEPTIN2, SEPTIN9, SF3A1, SF3A2, SF3A3, SF3B1, SF3B2, SF3B3, SF3B4, SF3B5, SFPQ, SHROOM3, SMAD6, SMARCA4, SMC3, SMG1, SMG8, SMG9, SMN1,
SMN2, SNRNP200, SNRPA1, SNRPB, SNRPB2, SNRPD2, SNRPD3, SNRPE, SNRPF, SNRPN, SRP14, SRRM2, SYNCRIP, TARDBP, TBL3, TCOF1, THOC1, THOC6, TOP1, TOP2A, TOP2B, TOPBP1, TOX3, TPR, TPX2,
TRA2A, TRIM21, TRMT6, TRMT61A, TUBA1B, TUBA1C, TUBA3E, TUBB, TUBB2A, TUBB3, TUBB4B, TUBB6, TUBB7P, TUBG1, TUBG2, TUBGCP2, TUBGCP3, TUBGCP4, TUBGCP6, TXLNA, U2AF1, U2AF2, UBTF, USP24, USP39,
VCP, WDR3, WDR36, WIZ, XRCC6, YWHAB, YWHAE, YWHAG, YWHAQ, YWHAZ
